Organism: Homo sapiens
Source: Enrichr library Jensen COMPARTMENTS
Set type: proteins located in a subcellular compartment
Resource: http://compartments.jensenlab.org/

Genes (49):
- SLC26A3 (solute carrier family 26 member 3)
- FOLR1 (folate receptor alpha)
- B4GALT1 (beta-1,4-galactosyltransferase 1)
- SLC9A3 (solute carrier family 9 member A3)
- CLTRN (collectrin, amino acid transport regulator)
- GNA13 (G protein subunit alpha 13)
- SLC6A14 (solute carrier family 6 member 14)
- SLC75A1 (solute carrier family 75 member 1)
- SLC5A1 (solute carrier family 5 member 1)
- SLC26A4 (solute carrier family 26 member 4)
- LRP2 (LDL receptor related protein 2)
- PEX19 (peroxisomal biogenesis factor 19)
- SLC34A3 (solute carrier family 34 member 3)
- PTH1R (parathyroid hormone 1 receptor)
- CDHR2 (cadherin related family member 2)
- SLC22A5 (solute carrier family 22 member 5)
- SLC6A19 (solute carrier family 6 member 19)
- CA4 (carbonic anhydrase 4)
- SHANK2 (SH3 and multiple ankyrin repeat domains 2)
- SLC46A1 (solute carrier family 46 member 1)
- SLC27A4 (solute carrier family 27 member 4)
- ITLN1 (intelectin 1)
- HSP90AA1 (heat shock protein 90 alpha family class A member 1)
- CYBRD1 (cytochrome b reductase 1)
- GNA12 (G protein subunit alpha 12)
- ATP8B1 (ATPase phospholipid transporting 8B1)
- SLC34A1 (solute carrier family 34 member 1)
- ATP7A (ATPase copper transporting alpha)
- AQP1 (aquaporin 1 (Colton blood group))
- HSP90AB1 (heat shock protein 90 alpha family class B member 1)
- CUBN (cubilin)
- DRD5 (dopamine receptor D5)
- SLC3A1 (solute carrier family 3 member 1)
- SLC11A2 (solute carrier family 11 member 2)
- SLC26A6 (solute carrier family 26 member 6)
- NPC1L1 (NPC1 like intracellular cholesterol transporter 1)
- SLC17A3 (solute carrier family 17 member 3)
- SLC22A12 (solute carrier family 22 member 12)
- SLC34A2 (solute carrier family 34 member 2)
- CDHR5 (cadherin related family member 5)
- NHERF1 (NHERF family PDZ scaffold protein 1)
- PEMT (phosphatidylethanolamine N-methyltransferase)
- SLC5A6 (solute carrier family 5 member 6)
- CD36 (CD36 molecule (CD36 blood group))
- SLC7A9 (solute carrier family 7 member 9)
- KCNK1 (potassium two pore domain channel subfamily K member 1)
- ATP6V0A4 (ATPase H+ transporting V0 subunit a4)
- PDZK1 (PDZ domain containing 1)
- TRPM6 (transient receptor potential cation channel subfamily M member 6)

Set: Brush border membrane
